toxin catabolic process
Canis lupus familiaris, Gene Ontology annotations

The chemical reactions and pathways resulting in the breakdown of toxin, a poisonous compound (typically a protein) that is produced by cells or organisms and that can cause disease when introduced into the body or tissues of an organism.

Identifier: GO:0009407
Synonyms: toxin breakdown; toxin catabolism; toxin degradation
Parent terms: is a catabolic process; is a toxin metabolic process; is a detoxification
Aspect: biological process
Evidence codes: IBA biological aspect of ancestor

Genes annotated directly (1):
- AKR7L: involved in, IBA
